Organism: Homo sapiens
Source: Harmonizome dataset DISEASES Experimental Gene-Disease Association Evidence Scores
Set type: disease
Association: gene-disease associations by integrating evidence from experimental studies
Measurement: genetic association by data aggregation from genome-wide association and other genetic association studies

Genes (111):
- CARD9 (caspase recruitment domain family member 9)
- HLA-DRB1 (major histocompatibility complex, class II, DR beta 1)
- APEH (acylaminoacyl-peptide hydrolase)
- TNFAIP3 (TNF alpha induced protein 3)
- ATF6B (activating transcription factor 6 beta)
- TNXB (tenascin XB)
- IFNG (interferon gamma)
- EMSY (EMSY transcriptional repressor, BRCA2 interacting)
- GNA12 (G protein subunit alpha 12)
- AMZ1 (archaelysin family metallopeptidase 1)
- PUS10 (pseudouridine synthase 10)
- NXPE1 (neurexophilin and PC-esterase domain family member 1)
- FCGR2A (Fc gamma receptor IIa)
- IL1R1 (interleukin 1 receptor type 1)
- PTOV1 (PTOV1 extended AT-hook containing adaptor protein)
- DAP (death associated protein)
- SORCS2 (sortilin related VPS10 domain containing receptor 2)
- AASDHPPT (aminoadipate-semialdehyde dehydrogenase-phosphopantetheinyl transferase)
- PLCG2 (phospholipase C gamma 2)
- PIK3C2B (phosphatidylinositol-4-phosphate 3-kinase catalytic subunit type 2 beta)
- RNF186 (ring finger protein 186)
- ZPBP2 (zona pellucida binding protein 2)
- ICOSLG (inducible T cell costimulator ligand)
- GPR35 (G protein-coupled receptor 35)
- KPNA7 (karyopherin subunit alpha 7)
- LSP1 (lymphocyte specific protein 1)
- CXCR2 (C-X-C motif chemokine receptor 2)
- VEGFA (vascular endothelial growth factor A)
- TNFRSF6B (TNF receptor superfamily member 6b)
- SLMAP (sarcolemma associated protein)
- CRADD (CARD and death domain containing adaptor protein)
- NRG3 (neuregulin 3)
- CEP72 (centrosomal protein 72)
- TRAM2 (translocation associated membrane protein 2)
- NUP153 (nucleoporin 153)
- PRXL2B (peroxiredoxin like 2B)
- PTGER4 (prostaglandin E receptor 4)
- CCL25 (C-C motif chemokine ligand 25)
- MST1 (macrophage stimulating 1)
- PARK7 (Parkinsonism associated deglycase)
- FBLN2 (fibulin 2)
- BSN (bassoon presynaptic cytomatrix protein)
- NXN (nucleoredoxin)
- OTUD3 (OTU deubiquitinase 3)
- TUBGCP4 (tubulin gamma complex component 4)
- TSPAN18 (tetraspanin 18)
- NKX2-3 (NK2 homeobox 3)
- PRDM1 (PR/SET domain 1)
- IL10 (interleukin 10)
- IL23R (interleukin 23 receptor)
- AK5 (adenylate kinase 5)
- IRF5 (interferon regulatory factor 5)
- GSDMB (gasdermin B)
- ZFP90 (ZFP90 zinc finger protein)
- CDH3 (cadherin 3)
- IL7R (interleukin 7 receptor)
- SEMA3D (semaphorin 3D)
- FBXO9 (F-box protein 9)
- WNT4 (Wnt family member 4)
- SLC26A3 (solute carrier family 26 member 3)
- KIF21B (kinesin family member 21B)
- IL26 (interleukin 26)
- ZNF767P (zinc finger family member 767, pseudogene)
- IL17REL (interleukin 17 receptor E like)
- NUP42 (nucleoporin 42)
- MRGPRX4 (MAS related GPR family member X4)
- HMHB1 (histocompatibility minor HB-1)
- CUL2 (cullin 2)
- HLA-DQA1 (major histocompatibility complex, class II, DQ alpha 1)
- AQP12B (aquaporin 12B)
- CAMK1G (calcium/calmodulin dependent protein kinase IG)
- C2CD3 (C2 domain containing 3 centriole elongation regulator)
- AKR1B1 (aldo-keto reductase family 1 member B)
- ADAD1 (adenosine deaminase domain containing 1)
- PRRT1 (proline rich transmembrane protein 1)
- INAVA (innate immunity activator)
- INSL4 (insulin like 4)
- RAB32 (RAB32, member RAS oncogene family)
- JAK2 (Janus kinase 2)
- DLD (dihydrolipoamide dehydrogenase)
- TNFSF15 (TNF superfamily member 15)
- TAFA1 (TAFA chemokine like family member 1)
- TSKU (tsukushi, small leucine rich proteoglycan)
- TMEM170A (transmembrane protein 170A)
- HLA-A (major histocompatibility complex, class I, A)
- HDAC9 (histone deacetylase 9)
- CIITA (class II major histocompatibility complex transactivator)
- MYH13 (myosin heavy chain 13)
- RBM26 (RNA binding motif protein 26)
- RSPO2 (R-spondin 2)
- B4GALNT1 (beta-1,4-N-acetyl-galactosaminyltransferase 1)
- GJB2 (gap junction protein beta 2)
- BPIFB4 (BPI fold containing family B member 4)
- MKX (mohawk homeobox)
- CCNY (cyclin Y)
- ZP2 (zona pellucida glycoprotein 2)
- SATB2 (SATB homeobox 2)
- CD28 (CD28 molecule)
- HLA-DOB (major histocompatibility complex, class II, DO beta)
- IL19 (interleukin 19)
- SH3BP4 (SH3 domain binding protein 4)
- SNAPC4 (small nuclear RNA activating complex polypeptide 4)
- MUSK (muscle associated receptor tyrosine kinase)
- LAMB1 (laminin subunit beta 1)
- FBXL17 (F-box and leucine rich repeat protein 17)
- COQ8A (coenzyme Q8A)
- CDH13 (cadherin 13)
- ARPC2 (actin related protein 2/3 complex subunit 2)
- GPC5 (glypican 5)
- CACNA2D1 (calcium voltage-gated channel auxiliary subunit alpha2delta 1)
- BMPER (BMP binding endothelial regulator)

Set: colitis
Inflammation of the COLON section of the large intestine (INTESTINE, LARGE), usually with symptoms such as DIARRHEA (often with blood and mucus), ABDOMINAL PAIN, and FEVER. (Experimental Factor Ontology, EFO_0003872)
